Organism: Homo sapiens
Source: Harmonizome dataset DISEASES Text-mining Gene-Disease Association Evidence Scores
Set type: disease
Association: gene-disease associations from automated text-mining of biomedical literature
Measurement: association by text-mining

Genes (13):
- GP5 (glycoprotein V platelet)
- KITLG (KIT ligand)
- KRT14 (keratin 14)
- KRT8 (keratin 8)
- MKI67 (marker of proliferation Ki-67)
- KRT5 (keratin 5)
- PGR (progesterone receptor)
- KRT20 (keratin 20)
- ESR1 (estrogen receptor 1)
- SYP (synaptophysin)
- NCAM1 (neural cell adhesion molecule 1)
- ENO2 (enolase 2)
- TP53 (tumor protein p53)

Gene set: cervical clear cell adenocarcinoma
